STING-associated vasculopathy with onset in infancy
Danio rerio, Alliance of Genome Resources disease annotations

An autoimmune disease of the cardiovascular system characterized by onset in infancy of autoinflammatory vasculopathy causing severe skin lesions, particularly affecting the face, ears, nose, and digits, and resulting in ulceration, eschar formation, necrosis, and, in some cases, amputation that has material basis in heterozygous gain of function mutation in the TMEM173 gene on chromosome 5q31.

Identifier: DOID:0111457
Synonyms: SAVI; STING-associated vasculopathy, infantile-onset
Parent terms: is a autosomal dominant disease; is a autoimmune disease of cardiovascular system; is a vascular disease; is a Hereditary Autoinflammatory Diseases
Evidence codes: IEA electronic annotation

Associated genes (1):
- sting1 (stimulator of interferon response cGAMP interactor 1): implicated via orthology, IEA based on STING1 (Hsa), Sting1 (Mmu)
